KRTAP10-6 (Homo sapiens): relations recorded in curated interaction databases

KRTAP10-6 interacts with ADAMTSL3 (IntAct/BioGRID) [PMID 32296183]; AVPI1 (IntAct/BioGRID) [PMID 32296183]; CLK1 (IntAct/BioGRID) [PMID 32296183]; CLK4 (IntAct/BioGRID) [PMID 32296183]; DHX57 (IntAct/BioGRID) [PMID 32296183]; DKK2 (IntAct/BioGRID) [PMID 32296183]; FOXD4 (IntAct/BioGRID) [PMID 32296183]; HAND1 (IntAct/BioGRID) [PMID 32296183]; HHEX (IntAct/BioGRID) [PMID 32296183]; HOXB5 (IntAct/BioGRID) [PMID 32296183]; KIAA0040 (IntAct/BioGRID) [PMID 32296183]; KIF9 (IntAct/BioGRID) [PMID 32296183]; KRTAP10-5 (IntAct/BioGRID) [PMID 32296183]; KRTAP4-2 (IntAct/BioGRID) [PMID 32296183]; KRTAP4-4 (IntAct/BioGRID) [PMID 32296183]; KRTAP4-5 (IntAct/BioGRID) [PMID 32296183]; KRTAP5-11 (IntAct/BioGRID) [PMID 32296183]; KRTAP5-2 (IntAct/BioGRID) [PMID 32296183]; KRTAP5-9 (IntAct/BioGRID) [PMID 32296183]; LCE1E (IntAct/BioGRID) [PMID 32296183]; LCE1F (IntAct/BioGRID) [PMID 32296183]; LCE2C (IntAct/BioGRID) [PMID 32296183]; LCE2D (IntAct/BioGRID) [PMID 32296183]; LCE3B (IntAct/BioGRID) [PMID 32296183]; LCE3E (IntAct/BioGRID) [PMID 32296183].
KRTAP10-6 interacts with LCE4A (IntAct/BioGRID) [PMID 32296183]; MFSD3 (IntAct/BioGRID) [PMID 32296183]; MOBP (IntAct/BioGRID) [PMID 32296183]; MT1B (IntAct/BioGRID) [PMID 32296183]; NAA10 (IntAct/BioGRID) [PMID 32296183]; NAXD (IntAct/BioGRID) [PMID 32296183]; NKD1 (IntAct/BioGRID) [PMID 32296183]; NMU (IntAct/BioGRID) [PMID 32296183]; NOL12 (IntAct/BioGRID) [PMID 32296183]; NPDC1 (IntAct/BioGRID) [PMID 32296183]; PBXIP1 (IntAct/BioGRID) [PMID 32296183]; PIN1 (IntAct/BioGRID) [PMID 32296183]; RSPO2 (IntAct/BioGRID) [PMID 32296183]; SNIP1 (IntAct/BioGRID) [PMID 32296183]; SPATA3 (BioGRID) [PMID 32296183]; STRA6 (IntAct/BioGRID) [PMID 32296183]; VASN (IntAct/BioGRID) [PMID 32296183]; WT1 (IntAct/BioGRID) [PMID 32296183]; YTHDC1 (IntAct/BioGRID) [PMID 32296183]; ZBTB24 (IntAct/BioGRID) [PMID 32296183]; ZC3HAV1 (IntAct/BioGRID) [PMID 32296183]; ZIM2 (IntAct/BioGRID) [PMID 32296183]; ZNF114 (IntAct/BioGRID) [PMID 32296183]; ZNF138 (IntAct/BioGRID) [PMID 32296183]; ZNF155 (IntAct/BioGRID) [PMID 32296183].
KRTAP10-6 interacts with ZNF169 (IntAct/BioGRID) [PMID 32296183]; ZNF221 (IntAct/BioGRID) [PMID 32296183]; ZNF239 (IntAct/BioGRID) [PMID 32296183]; ZNF264 (IntAct/BioGRID) [PMID 32296183]; ZNF280C (IntAct/BioGRID) [PMID 32296183]; ZNF302 (IntAct/BioGRID) [PMID 32296183]; ZNF319 (IntAct/BioGRID) [PMID 32296183]; ZNF418 (IntAct/BioGRID) [PMID 32296183]; ZNF440 (IntAct/BioGRID) [PMID 32296183]; ZNF479 (IntAct/BioGRID) [PMID 32296183]; ZNF490 (IntAct/BioGRID) [PMID 32296183]; ZNF543 (IntAct/BioGRID) [PMID 32296183]; ZNF563 (IntAct/BioGRID) [PMID 32296183]; ZNF595 (IntAct/BioGRID) [PMID 32296183]; ZNF600 (IntAct/BioGRID) [PMID 32296183]; ZNF669 (IntAct/BioGRID) [PMID 32296183]; ZNF672 (IntAct/BioGRID) [PMID 32296183]; ZNF679 (IntAct/BioGRID) [PMID 32296183]; ZNF696 (IntAct/BioGRID) [PMID 32296183]; ZNF774 (IntAct/BioGRID) [PMID 32296183]; ZNF776 (IntAct/BioGRID) [PMID 32296183]; ZNF792 (IntAct/BioGRID) [PMID 32296183]; ZNHIT1 (IntAct/BioGRID) [PMID 32296183].